Organism: Homo sapiens
Source: CellMarker 2.0
Tissue: Blood
Condition: normal

Marker genes (2):
- KIT (KIT proto-oncogene, receptor tyrosine kinase): reported as CD117; review (PMID 31048353)
- tryptase: review (PMID 31048353)

Cell type: Mast cell, Blood
Cell Ontology: CL:0000097
Papers: Proposed diagnostic criteria for classical chronic myelomonocytic leukemia (CMML), CMML variants and pre-CMML conditions. Haematologica 2019 (PMID 31048353)
